NONHSAG044483
Homo sapiens, miEAA, NPInter mature

microRNAs (6):
- hsa-miR-190b-5p
- hsa-miR-190a-5p
- hsa-miR-9-5p
- hsa-miR-655-3p
- hsa-miR-1251-5p
- hsa-miR-374c-5p
